nuclear type mitochondrial complex I deficiency 27
Homo sapiens, Rat Genome Database disease ontology annotations

A nuclear type mitochondrial complex I deficiency that has material basis in homozygous or compound heterozygous mutation in the MTFMT gene on chromosome 15q22.31.

Identifier: DOID:0112090
Synonyms: MC1DN27
Parent terms: is a autosomal recessive disease; is a nuclear type mitochondrial complex I deficiency
Evidence codes: IAGP association of genotype and phenotype

Genes annotated directly (1):
- MTFMT (mitochondrial methionyl-tRNA formyltransferase): IAGP from OMIM; IAGP from ClinVar PMID:21907147; IAGP from ClinVar PMID:22499348; 1 more
